Organism: Mus musculus
Source: Gene Ontology annotations
Aspect: biological process
Evidence codes: IEA electronic annotation; IMP mutant phenotype; ISO sequence orthology

Genes annotated directly (11):
- Mst1 (macrophage stimulating 1 (hepatocyte growth factor-like)): acts upstream of or within, IMP PMID:25049204
- Myc (Myc proto-oncogene, bHLH transcription factor): involved in, ISO
- Yap1 (yes-associated protein 1): involved in, IEA; ISO
- Nupr1 (nuclear protein transcription regulator 1): involved in, IMP PMID:27451286
- Npc1 (NPC intracellular cholesterol transporter 1): involved in, ISO; IEA
- Pkhd1 (polycystic kidney and hepatic disease 1): involved in, IMP PMID:20875407
- Ttpa (tocopherol (alpha) transfer protein): involved in, ISO
- Mdk (midkine): involved in, IMP PMID:15509530
- Hmox1 (heme oxygenase 1): involved in, ISO
- Cflar (CASP8 and FADD-like apoptosis regulator): involved in, ISO; IEA
- Itgb3bp (integrin beta 3 binding protein (beta3-endonexin)): acts upstream of or within, IMP PMID:28795467

Further genes annotated to more specific terms (19):
Pgr, Rb1, Ngf, Ppara, Igf1r, Pdx1, Srsf6, Cast, Prkaa1, Krt8, Serpinb13, Igf1, Neurod1, Prkaa2, Mtor, Wfs1, Trim32, Tcf7l2, Cartpt

GO term: negative regulation of epithelial cell apoptotic process
Any process that stops, prevents or reduces the frequency, rate or extent of epithelial cell apoptotic process.
Identifier: GO:1904036
Synonyms: down regulation of epithelial cell apoptotic process; down regulation of epitheliocyte apoptotic process; down-regulation of epithelial cell apoptotic process; down-regulation of epitheliocyte apoptotic process; downregulation of epithelial cell apoptotic process; downregulation of epitheliocyte apoptotic process
Parent terms: is a negative regulation of apoptotic process; is a regulation of epithelial cell apoptotic process
Regulates: negatively regulates epithelial cell apoptotic process
Child terms with annotated genes: negative regulation of keratinocyte apoptotic process (2); negative regulation of hepatocyte apoptotic process (7); negative regulation of cholangiocyte apoptotic process (3); negative regulation of granulosa cell apoptotic process (1); negative regulation of type B pancreatic cell apoptotic process (8)
